# CSNK1G3 (casein kinase 1 gamma 3)

Organism: Homo sapiens
Source: KEA3, PhosD.All library
Content: substrates predicted by PhosD

Predicted substrates (61):
ZAP70, GRAP2, LYN, INPPL1, ACTN1, CRKL, LCK, INPP5D, SLA2, SH2B2, CRK, BLK, STAP2, SPTAN1, YES1, ITSN2, DAZL, TRAF4, CSK, TRIM21, BTK, STAT5B, NCK1, GRB2, STAT5A,
ITK, SHC1, NCK2, PTPN11, TRAF6, BLNK, SLA, FGR, CBL, DAZ1, BMI1, PTPN6, UBASH3B, ITSN1, TRIM8, VAV2, CBLB, PIK3R2, RNF2, TYK2, SYK, SRC, LCP2, HCK, UBASH3A,
SH3BP2, CAPN1, FYN, ABL1, TNS4, SPTA1, ELAVL1, BRCA1, PLCG1, PIK3R1, VAV1
